# rectum adenocarcinoma

Organism: Danio rerio
Source: Alliance of Genome Resources disease annotations
Evidence codes: IEA electronic annotation

A rectum cancer that derives from epithelial cells of glandular origin.

Associated genes (10):
- eef2a.1 (eukaryotic translation elongation factor 2a, tandem duplicate 1): marker via orthology, IEA based on EEF2 (Hsa)
- eef2a.2 (eukaryotic translation elongation factor 2a, tandem duplicate 2): marker via orthology, IEA based on EEF2 (Hsa)
- eef2b (eukaryotic translation elongation factor 2b): marker via orthology, IEA based on EEF2 (Hsa)
- eef2l2 (eukaryotic translation elongation factor 2, like 2): marker via orthology, IEA based on EEF2 (Hsa)
- kdm6a (lysine demethylase 6A): marker via orthology, IEA based on KDM6A (Hsa)
- kdm6al (lysine (K)-specific demethylase 6A, like): marker via orthology, IEA based on KDM6A (Hsa)
- slc7a5 (solute carrier family 7 member 5): marker via orthology, IEA based on SLC7A5 (Hsa)
- stat3 (signal transducer and activator of transcription 3 (acute-phase response factor)): implicated via orthology, IEA based on STAT3 (Hsa)
- stat4 (signal transducer and activator of transcription 4): implicated via orthology, IEA based on STAT4 (Hsa)
- stat6 (signal transducer and activator of transcription 6, interleukin-4 induced): implicated via orthology, IEA based on STAT6 (Hsa)

Identifier: DOID:1996
Synonyms: rectal adenocarcinoma
Parent terms: is a colorectal adenocarcinoma; is a large intestine adenocarcinoma; is a Rectum Carcinoma
